Disease: autosomal recessive limb-girdle muscular dystrophy type 2K
Species: Mus musculus
Database: Alliance of Genome Resources disease annotations
Description: An autosomal recessive limb-girdle muscular dystrophy that has material basis in homozygous or compound heterozygous mutation in the gene encoding protein O-mannosyltransferase (POMT1).
Identifier: DOID:0110297
Synonyms: autosomal recessive limb-girdle muscular dystrophy 11; LGMD2K; LGMDR11; limb-girdle muscular dystrophy-dystroglycanopathy, type C1; limb-girdle muscular dystrophy-intellectual disability syndrome; limb-girdle muscular dystrophy, type 2K
Parent terms: is a autosomal recessive limb-girdle muscular dystrophy
Evidence codes: IEA electronic annotation

Associated genes (1):
- Pomt1 (protein-O-mannosyltransferase 1): implicated via orthology, IEA based on POMT1 (Hsa)
